# CALYCULIN A

Organism: Homo sapiens
Source: Probes & Drugs

Targets (10):
- HTT (huntingtin): biochemical pActivity 5.98
- PPP1CA (protein phosphatase 1 catalytic subunit alpha): inhibitor; biochemical pActivity 9.0
- PPP1CC (protein phosphatase 1 catalytic subunit gamma): biochemical pActivity 9.0
- PPP2CA (protein phosphatase 2 catalytic subunit alpha): inhibitor; biochemical pActivity 8.7
- PPP2R5A (protein phosphatase 2 regulatory subunit B'alpha): biochemical pActivity 9.89
- PPP5C (protein phosphatase 5 catalytic subunit): biochemical pActivity 8.52
- PPP6C (protein phosphatase 6 catalytic subunit): biochemical pActivity 8.0
- PTPN1 (protein tyrosine phosphatase non-receptor type 1): biochemical pActivity 9.3
- RORC (RAR related orphan receptor C): biochemical pActivity 8.85
- SLC12A1 (solute carrier family 12 member 1): blocker
